Organism: Homo sapiens
Source: Harmonizome dataset GEO Signatures of Differentially Expressed Genes for Diseases
Set type: disease perturbation
Association: gene-disease associations by differential expression of gene following disease perturbation
Measurement: gene expression by microarray

Increased expression (300):
UBL3, RPIA, MAN2C1, LTBR, CAPN6, TAPBP, PGRMC1, FICD, UBE2K, TMC6, CAT, LRWD1, CHCHD5, TOP2B, SLC16A6, PPP5C, FTO, CIRBP, PSMB5, STXBP3, DDX47, CYP21A2, ZNF148, GPX1, SARS2,
TMED7, S1PR3, HPCAL4, STX12, GNPNAT1, HBE1, NPL, SSTR4, TNFAIP2, ACTB, CYC1, DNM1L, MPDU1, CASP3, FAM53A, CYP2F1, SBF2, CTSF, PBX2, OXT, NDUFV2, RAB5IF, YWHAQ, RCN2, RPL37A,
SRCAP, SSBP2, HIVEP1, BATF3, ANTKMT, FYRD1, ARL6IP5, RNASEH2C, GOSR1, ANXA4, PPM1A, ZBTB35, ANXA6, FKBP1A, RHOA, NUDCD3, KRT86, SPAG7, CSNK2B, ZNHIT1, GSTA5, PLK2, PPP1R18, SEC11C, RAB31,
PEX11B, GPC3, ACADS, AP1S1, EXOSC4, CLU, LDAF1, DAPK2, G3BP2, MYPOP, EFNA3, MRPL3, INPP5K, UCHL5, SEC31A, CTDP1, DLD, EFL1, MINDY1, MGAT1, GLO1, MACROH2A1, CKAP5, ATP4A, SLC12A4,
DACH2, ADGRL1, S1PR2, RTN4, MATR3, UGP2, FAM50B, AUH, VPS52, USP22, SF3B3, SNIP1, SFRP2, PPIC, DHX36, GPI, GALNT3, KIF5B, CLMB, CCNG1, LAMP2, MTA2, F2R, FSIP1, ATXN7L3,
WDR7, PDCD2L, NPTX2, LIN9, NFE2L1, CTBP2, DDX19A, ILKAP, ACY1, ITM2B, SPG21, STX6, CPLX2, RPL24, TSEN34, PCYT1A, CENPI, IST1, TRIM11, POLM, DNAJC7, PIM2, ENPEP, CINP, YIPF1,
CYB561, ZNF771, PPP2R5A, TLE4, PIP4K2C, KLK3, ABCB9, H1-0, VPREB1, YY1, UBR3, UNC119, ACTG2, CLTB, EML5, RRP1B, MAS1, PTGES, RNF138, OCIAD1, MCL1, DNAJC9, SPTSSA, EMP3, HNRNPL,
FOXO4, LTA, EIF3M, ALLC, GGH, ROGDI, PRRC1, SART1, RBPJ, ACP1, PCBP4, KCNK7, INCA1, ALK, ACTL7B, CNN3, PUS1, PLA2G1B, LGALS2, GCGR, ALDH1L2, STK24, ELAC2, RCAN1, KIF16B,
HDAC7, ERCC2, GAPDH, NCOA2, NFYB, NCOA1, TM9SF2, PAIP2, MZT2A, FKBP3, KYAT3, SWI5, DDX1, GLUL, SLC12A3, MFGE8, FBP1, RRP7A, EPHA8, OR13J1, SACK1G, WNT10A, AGPAT1, CIC, CSRP1,
TUFM, CDK18, AAK1, ZDHHC5, ALDH2, ESD, COL9A2, IGSF8, BCL2L11, SDHA, LAPTM4A, CDH1, DHODH, TFF1, STMN2, GTPBP1, ARL2BP, DYRK1B, MCM3, EPAS1, ARL2, PLK1, CTNNBIP1, TIMM23, RRAGD,
OSBPL1A, AKR1A1, CLCNKB, CBFA2T2, UQCR11, LAMC2, PCOLCE, KCNQ1, GNAI3, WDR5, DTX2, LRATD1, GSTO1, HR, ARHGAP12, SLC25A44, NDUFA10, SEMA4F, SARDH, ZNF362, FGF4, PYCR2, FKBP2, KRT4, RASAL1,
MNAT1, SNTA1, QRICH1, UTP18, ARPC5, GJB1, MTCH1, HNRNPD, TUBA8, CASP9, SDHD, GDF3, DPM1, TENT5A, SPRED2, MORF4L1, ERGIC1, MRPL43, CTNND1, MYOD1, TCOF1, CSNK1A1, ELOVL1, FAM3C, CD44

Decreased expression (300):
TXN, HMGN1, PTOV1, RAF1, NFS1, TMEM176A, ATP1B3, CLPTM1, ADH1C, PABPC1, RPS27A, COPS8, RGL2, SOD3, GBA1, IMP3, HDAC1, NEURL4, ATP6V0E1, ATP5PF, COPS3, TMEM121B, LARP1, PSMB3, EIF3G,
NAPSA, MPP1, SEM1, CTSA, PERP, TBCB, HIGD2A, TESK1, NIT1, SEPTIN7, MRPS33, EIF4A3, EIF1B, H3C3, LRP2, CLPP, AUP1, RPL10, PHF23, IARS2, CDK2AP2, SAP30L, UBL5, TIMM17A, SCAMP3,
LARP4B, CSNK1G2, POLR2K, RAN, USP8, GSPT1, TCN2, NCKAP1, TXN2, RACK1, TST, SNX4, GPS1, RABGGTA, CYP2E1, ABHD5, NDUFS6, TRIM28, TM9SF1, RPL6, SOD1, MEN1, FAH, PDK3, SLC6A18,
CBFB, TIMM8A, ZMYND11, TMOD3, PON2, ARL6IP4, RPL8, MED28, TCEAL9, FH, RAB8A, NDUFAB1, GM2A, GALNT1, JAGN1, LDHA, PPT2, TP53INP1, NECAP2, TPMT, GINM1, ANAPC5, G6PC3, RCE1, SEC61A1,
YBX1, BBS4, CIDEB, GUSB, C12orf57, CMTM6, GPC4, MLX, INPP5J, REEP5, KMT5A, ST6GALNAC2, SRSF4, KRTCAP2, MRPL45, PRDX1, SPNS1, VAMP8, STX5, DPP7, PSMA2, H2BC10, SURF1, ARHGEF7, CLK3,
ADH5, ANGEL2, SLC17A1, TSLIG2, CNDP2, LRBA, MAEA, SCPEP1, NSA2, RTN3, SNX3, PSMA5, NDUFV1, ARID2, CDAN1, ETHE1, ZBTB20, STBD1, SLC22A6, ATP11A, METTL26, RPS26, ACOT9, SEC13, TPP1,
EFNB2, PSMD7, TARS1, CDH16, NUP62, EIF3D, HIBADH, GDAP2, LAMP1, PAPSS1, MDH2, PNRC2, CSF1R, RPL18, CYP4B1, HNRNPM, IRAK1, PKP4, SFR1, RPS11, PUM2, DUSP11, PKIG, GTPBP4, SEC24C,
UIMC1, CSDE1, TAF10, RBM8A, CTSH, EGLN2, RAB4A, ECHS1, TMEM176B, AGPAT3, COPE, UBE2R2, TOP1, CPNE3, DQX1, RPL3, CD99L2, PRDX5, HSF1, GNB2, SUMO1, CXXC1, AMMECR1L, NDUFC1, NDEL1,
CHORDC1, GUK1, STUB1, HSD17B11, ACTN4, KIAA1191, TRAPPC2L, UQCRC1, RPS7, COX17, SSR2, NUP54, PPP1R15B, GGCT, PRELID3B, SRP9, HPN, ACIN1, CS, PSME3IP1, DNAJC4, COX7A2, ZFTRAF1, WDR81, FOLR1,
ROMO1, NDUFS1, POLD2, PPP2R5D, ME1, FAM50A, ABLIM1, RPS23, C8orf33, RAMP2, MAP2K5, RPL13, PDHA1, NUCB1, GART, SNRK, USP5, TEX264, PPIA, NFIB, SPOP, CYP7B1, DPP8, TEC, PSMD4,
AKR7A2, DHX16, OS9, PGM1, DAO, PPP4C, CACUL1, COMMD3-BMI1, DPM3, TRIP6, TRAPPC4, PDZD11, TMED4, EIF2B1, LEMD2, MRM3, OSTF1, PNP, MYEF2, UBAP2, CNOT1, PGK1, ATP6V1E1, TIMM44, UQCR10,
CRTAP, OSBP, NRAS, ATP13A1, UGT2B28, DSTN, PRKCSH, ARAF, API5, LRP10, AAMP, AKIRIN2, SPRYD4, DUS1L, COPA, KDELR1, SLC22A25, DOCK5, NDFIP1, ABCE1, MAP1LC3B, TAB2, TMEM150A, JTB, MBD3

Gene list: Type 2 diabetes mellitus_Renal Tissue_GSE642
Study: GSE642
Link: http://www.ncbi.nlm.nih.gov/geo/query/acc.cgi?acc=GSE642
